Organism: Homo sapiens
Source: miEAA, GO Annotations indirect mature

microRNAs (20):
hsa-miR-122-3p, hsa-miR-1226-3p, hsa-miR-1277-5p, hsa-miR-190a-3p, hsa-miR-192-3p, hsa-miR-1976, hsa-miR-323b-3p, hsa-miR-4279, hsa-miR-4436b-5p, hsa-miR-4666b, hsa-miR-4722-3p, hsa-miR-4768-5p, hsa-miR-484, hsa-miR-5011-3p, hsa-miR-5011-5p, hsa-miR-6727-3p, hsa-miR-6747-3p, hsa-miR-6833-3p, hsa-miR-6845-3p, hsa-miR-6873-3p

microRNA set: lysyl-tRNA aminoacylation (GO:0006430)
